dolichyl-diphosphooligosaccharide-protein glycotransferase activity
Arabidopsis thaliana, Gene Ontology annotations

Catalysis of the reaction: dolichyl diphosphooligosaccharide + protein L-asparagine = dolichyl diphosphate + a glycoprotein with the oligosaccharide chain attached by glycosylamine linkage to protein L-asparagine.

Identifier: GO:0004579
Synonyms: asparagine N-glycosyltransferase activity; dolichyl-diphosphooligosaccharide-protein glycosyltransferase activity; dolichyl-diphosphooligosaccharide:protein-L-asparagine oligopolysaccharidotransferase activity; dolichyldiphosphooligosaccharide-protein glycosyltransferase activity; dolichyldiphosphooligosaccharide-protein oligosaccharyltransferase activity; dolichyldiphosphoryloligosaccharide-protein oligosaccharyltransferase activity
Parent terms: is a oligosaccharyl transferase activity
Aspect: molecular function
Evidence codes: IBA biological aspect of ancestor; IEA electronic annotation; ISS sequence or structural similarity

Genes annotated directly (2):
- STT3A (staurosporin and temperature sensitive 3-like A): enables, IEA; ISS; IBA
- STT3B (staurosporin and temperature sensitive 3-like b): enables, IEA; ISS; IBA
